# primary ciliary dyskinesia 36

Organism: Homo sapiens
Source: Alliance of Genome Resources disease annotations
Evidence codes: IAGP association of genotype and phenotype

A primary ciliary dyskinesia characterized by absence of outer dynein arms, defects in inner dynein arms, chronic airway disease and recurrent sinopulmonary infections, male infertility, and laterality defects in about half of patients that has material basis in hemizygous mutation in the PIH1D3 gene on chromosome Xq22.3.

Associated genes (1):
- DNAAF6 (dynein axonemal assembly factor 6): implicated, IAGP

Identifier: DOID:0111850
Synonyms: CILD36; DNAAF6-RELATED CONDITION; primary ciliary dyskinesia 36, with or without situs inversus; X-linked primary ciliary dyskinesia 36
Parent terms: is a primary ciliary dyskinesia
